Transcription factor: ZNF398 (zinc finger protein 398)
Species: Homo sapiens
Database: ChEA3 tissue library, muscle
Content: genes co-expressed with the factor in samples of this tissue

Co-expressed genes (300):
MED13 CEP350 RALGAPA1 SCAF8 ZNF782 BRD10 ATG2B SETD2 ELK4 ZNF407 WDR7 SMAD4 ZFX ICE1 HELZ UBN2 PPP6R3 ZNF507 ASXL2 UBR2 RNF169 USP24 RBM15 ZBED6 IKZF2
GIGYF2 ASH1L HECTD1 GAPVD1 ROCK2 TMEM14EP VCPIP1 BRWD1 APC MYO9A LNPEP ANKAR CACUL1 N4BP2L2 VPS13A HOOK3 NHLRC2 TCP11L2 MED13L ZNF236 ZNF510 CDKAL1 RC3H1 MAP3K2 CAMSAP2
AHCTF1 MTR ATP8A2P2 AC096949.1 EXOC8 RP11-213G2.3 AKAP9 GPATCH2L VPS13D RIF1 CEP85L PIK3R4 DYRK1A KMT2C LATS1 ZNF573 ADAM20 SP4 PCM1 PCF11 SPG11 RICTOR KAT6A BIRC6 ZBTB20
ZNF644 ZNF638 BLTP1 NEK4 USF3 LCOR PTPN4 NAA25 SPATA31G1 VPS13C MDN1 RAB11FIP1P1 PCNX1 ALMS1 CHD9 SRMP2 YTHDC2 CDK13 FNIP1 ANAPC1 TAS2R30 INO80D BMP2KL DMD MGA
RANBP2 MKRN5P USP34 GPBP1L1 DMXL1 HERC1 ACOX1 ZNF652 SNX13 RTTN DDI2 PDE4D PHC3 CTD-2540L5.9 USP9X WAPL TSPYL6 PLEKHM3 FBXL4 SENP6 MKLN1 ELF2 RBSN PCDHGB8P ZNF543
UBR5 MRPS30 WDR33 SPPL2A RFX7 ZNF805 LTN1 TOGARAM1 ZNF460 CLASP1 MTPAP AC003989.4 MIGA1 ZNF776 CNOT4 RB1CC1 PURA ZNF721 SPAG9 LRP6 MAP3K4 ZNF808 VPS8 SOX6 ZC3H6
HIVEP2 KLHL24 USP47 FANCM ATAD2B ZNF17 NCOR1 ARFGEF1 MBNL1 PRKAA2 ZNF91 RORA ZC3H12C PTPDC1 RP11-18B3.2 TUT4 CRYBG3 RP11-177N22.2 TLK2 DENND11 ZNF264 MBNL2 GCFC2 KANSL1L FBXW7
TTN PIAS2 TNKS2 PTPN14 PKD2L2 TNRC6B ZBTB44 PYGO1 ZNF417 ARHGEF12 HIPK1 MAP2K6 KPNA6 B3GALNT2 CPED1 RRP8 NEK10 DICER1 DDX18P5 MORC3 UBE3A NR2C2 TTC21B BRAF ANKRD17
FHIP1A TDRD3 BICRAL ZNF101P2 RMND5A GS1-115G20.2 SALL4P7 JAK2 DIAPH2 CEP192 KCNRG ABCA5 TRAPPC8 PHF3 ERCC6L2 HIPK3 ZNF780B ATF7IP ZNF148 MSL2 KRT18P31 MLH3 RP11-454F8.2 PHB1P12 SLC60A2
CH17-472G23.4 INVS INO80 GOLGA4 RP11-274B21.1 PCMTD1 RP11-176H8.1 XRN1 NBEAL1 RP11-1007J8.1 DOP1A AC006994.1 PRELID1P3 PHIP BTBD18 RALGAPA2 ZNF484 LRRTM3 ATXN7 RP11-18B3.3 ZNF586 RP3-472M2.2 MFSD1P1 CXCR6 TRIP11
ZXDA RP11-5N19.3 NOL9 RAPGEF6 RP11-687F6.4 PCDHGB9P FANCC NCOA2 LONP2 PRH2 ZNF594 SSH2 NEB GDAP2 RP11-1023L17.1 USP31 PTPRQ TTBK2 RP11-8L18.3 GREB1L TULP4 KRIT1 UNC13B ATP8A1 MLANA
ZBTB11 RP11-93L14.1 CLASP2 AC121251.1 MAP4K3 TRIP12 NFIA CPLANE1 TAS2R13 CLIP1 DENND4A BPTF KANSL1 SIM1 HTT C6orf163 CENPC ZFYVE9 AC107081.1 SMG1P5 ERBIN OTUD7B SNRPGP4 ICE2 GPR18
